Organism: Homo sapiens
Source: Blood transcription modules (Li and others, 2014)

Genes (13):
- APOBR (apolipoprotein B receptor)
- DOK2 (docking protein 2)
- HHEX (hematopoietically expressed homeobox)
- KCNQ1 (potassium voltage-gated channel subfamily Q member 1)
- LYN (LYN proto-oncogene, Src family tyrosine kinase)
- PLCB2 (phospholipase C beta 2)
- PTAFR (platelet activating factor receptor)
- SH3TC1 (SH3 domain and tetratricopeptide repeats 1)
- SPI1 (Spi-1 proto-oncogene)
- STAB1 (stabilin 1)
- TLR4 (toll like receptor 4)
- TNFSF13 (TNF superfamily member 13)
- TYROBP (transmembrane immune signaling adaptor TYROBP)

Module: TBA (M48)
